Phenotype: Xanthomas of the palmar creases
Species: Homo sapiens
Database: Human Phenotype Ontology gene annotations
Description: The presence of multiple xanthomas (xanthomata) in the skin distributed in the creases of the palm of the hand. Xanthomas are yellowish, firm, lipid-laden nodules in the skin.
Identifier: HP:0025530
Synonyms: Xanthoma palmare striatum; Xanthoma striatum palmare
Parent terms: is a Xanthomatosis

Genes with this phenotype in their diseases (1):
- APOE (apolipoprotein E): Dysbetalipoproteinemia (ORPHA:412, frequent)
